Organism: Homo sapiens
Source: Enrichr library DisGeNET
Set type: genes associated with a disease
Resource: https://www.disgenet.org

Genes (17):
- ALK (ALK receptor tyrosine kinase)
- BCL2 (BCL2 apoptosis regulator)
- CCND1 (cyclin D1)
- CCR3 (C-C motif chemokine receptor 3)
- CDKN1A (cyclin dependent kinase inhibitor 1A)
- ID2 (inhibitor of DNA binding 2)
- IRF4 (interferon regulatory factor 4)
- JUNB (JunB proto-oncogene, AP-1 transcription factor subunit)
- MUC1 (mucin 1, cell surface associated)
- NOS1 (nitric oxide synthase 1)
- NOS2 (nitric oxide synthase 2)
- NPM1 (nucleophosmin 1)
- SLC12A9 (solute carrier family 12 member 9)
- TNFRSF8 (TNF receptor superfamily member 8)
- TSPYL2 (TSPY like 2)
- TYK2 (tyrosine kinase 2)
- ZAP70 (zeta chain of T cell receptor associated protein kinase 70)

Set: Primary Cutaneous Anaplastic Large Cell Lymphoma
